Phenotype: adult dorsal tracheal branch
Species: Drosophila melanogaster
Database: FlyBase phenotype annotations (phenotypic class, or the anatomical structure affected)
Description: Adult trachea that branches dorsally from the dorsal trunk. It tracheates the dorsal epidermis and dorsal vessel. Each dorsal branch connects the left and right dorsal trunks of the same tracheal metamere via the dorsal anastomosis. In the thorax, the dorsal branches connect the parenteric air sacs, which correspond to the enlarged dorsal trunks.
Identifier: FBbt:00003051
Synonyms: dorsal anastomose; transverse dorsal commissure
Parent terms: is a adult tracheal section; is a tracheal branch

Genes whose perturbation gives this phenotype (1):
- Sdc (Syndecan): Sdc<23> PMID:19483100
